# thioredoxin-disulfide reductase (NADPH) activity

Organism: Dictyostelium discoideum
Source: Gene Ontology annotations
Aspect: molecular function
Evidence codes: IBA biological aspect of ancestor; IDA direct assay; IEA electronic annotation; ISS sequence or structural similarity

Catalysis of the reaction: thioredoxin-dithiol + NADP+ = thioredoxin-disulfide + H+ + NADPH.

Genes annotated directly (1):
- trrA (thioredoxin reductase): enables, IDA PMID:16899077; IEA; IBA; ISS PMID:16899077

Identifier: GO:0004791
Synonyms: NADPH:oxidized thioredoxin oxidoreductase activity; thioredoxin reductase (NADPH) activity; thioredoxin-disulfide reductase (NADP) activity
Parent terms: is a antioxidant activity; is a protein-disulfide reductase [NAD(P)H] activity
